Gene set: Diethylhexyl Phthalate
Species: Homo sapiens
Database: Harmonizome dataset CTD Gene-Chemical Interactions
Link: http://ctdbase.org/detail.go?type=chem&acc=D004051
Set type: chemical
Association: gene-chemical associations by manual literature curation
Measurement: association by literature curation

Genes (134):
TUBB3, GNRH1, SULT1E1, CDK2, TUBA1A, INS, ARRB2, PAX4, HEXB, MRTO4, GJA1, CYP7A1, ATP5PD, PLD1, HNF4A, CTNNB1, ACMSD, DNMT3A, PPARA, ACOX1, EPHX1, TIMP2, PPARG, ACTB, IFNG,
VCPIP1, AR, RPS6KB1, CDH2, LDLR, FGF21, VEGFA, CYP19A1, NR1H3, SP3, HDAC4, FABP3, ATG7, ITGB1, HYOU1, PRDX4, DNMT3B, GNRHR, GSK3B, GSTM2, MMP2, TH, RXRB, IL21, TAFAZZIN,
EGFR, AMH, GCK, GSTA3, CASP7, CYP1A1, IRS1, APOE, PLD2, HEXA, HSPA5, IL10, NR1I3, CYP1B1, ERCC6, IL4, ASGR1, CYP11A1, HADH, BCL6, CTNNA1, AHR, MAPK1, HSP90AA1, FOXO1,
ITGA1, RXRA, ESR1, DPP4, LHB, CCND1, CAT, AKT1, LHX8, MMP9, CASP9, TBC1D4, HSD3B1, AGT, MTOR, REN, MAPT, PPARD, KIF2C, SLC2A4, XDH, PSMA6, NCOA1, PDX1, CCT7,
CYP3A4, HDAC2, SLC27A1, TRIM17, NR1I2, IRS2, EPHX2, STAR, LEP, ESR2, CASP3, SOD1, NUCB2, NR3C1, ABCG5, MYC, INSR, MAFA, DNMT1, FSHB, RUNX2, ACOT12, PAX6, MAF, GPX1,
TSPO, VIM, ABCG8, NQO1, MAPK3, PSME1, CASP8, KIF20A, TGFB2
